cell-substrate junction (GO:0030055)
Homo sapiens, miEAA, GO Annotations indirect mature

microRNAs (71):
hsa-miR-6811-5p hsa-miR-5010-3p hsa-miR-19b-1-5p hsa-miR-6754-5p hsa-miR-125b-5p hsa-miR-4446-5p hsa-miR-520h hsa-miR-567 hsa-miR-6799-5p hsa-let-7b-5p hsa-miR-335-5p hsa-miR-223-5p hsa-miR-9-3p hsa-miR-196a-5p hsa-miR-520g-3p hsa-miR-34a-5p hsa-miR-656-5p hsa-miR-21-5p hsa-let-7i-5p hsa-miR-574-5p hsa-miR-7151-3p hsa-let-7g-5p hsa-miR-6499-3p hsa-miR-8065 hsa-miR-4441
hsa-miR-561-3p hsa-miR-4739 hsa-miR-8068 hsa-miR-16-5p hsa-let-7a-5p hsa-miR-661 hsa-miR-19a-5p hsa-miR-15b-5p hsa-miR-98-5p hsa-miR-186-3p hsa-miR-15a-5p hsa-miR-4700-3p hsa-miR-4270 hsa-miR-4500 hsa-miR-147a hsa-miR-4756-5p hsa-miR-6511b-5p hsa-miR-4458 hsa-miR-1909-3p hsa-let-7d-5p hsa-miR-6504-3p hsa-miR-155-5p hsa-miR-130b-5p hsa-let-7f-5p hsa-miR-297
hsa-miR-6818-5p hsa-miR-6836-5p hsa-miR-320a-3p hsa-miR-320b hsa-miR-511-3p hsa-miR-19b-2-5p hsa-miR-222-3p hsa-miR-4455 hsa-miR-559 hsa-let-7c-5p hsa-miR-6867-5p hsa-let-7e-5p hsa-miR-6722-3p hsa-miR-2052 hsa-miR-1321 hsa-miR-6132 hsa-miR-124-3p hsa-miR-31-5p hsa-miR-2113 hsa-miR-3973 hsa-miR-195-5p
